hematopoietic stem cell differentiation (GO:0060218)
Homo sapiens, miEAA, GO Annotations indirect mature

microRNAs (250):
hsa-let-7a-5p, hsa-miR-106a-5p, hsa-miR-106b-5p, hsa-miR-10a-5p, hsa-miR-10b-5p, hsa-miR-1207-5p, hsa-miR-1225-3p, hsa-miR-1228-3p, hsa-miR-1233-5p, hsa-miR-124-3p, hsa-miR-1247-3p, hsa-miR-1249-5p, hsa-miR-125a-3p, hsa-miR-125a-5p, hsa-miR-125b-1-3p, hsa-miR-125b-5p, hsa-miR-1260b, hsa-miR-1264, hsa-miR-127-3p, hsa-miR-1277-5p, hsa-miR-1285-3p, hsa-miR-1296-3p, hsa-miR-1343-5p, hsa-miR-135b-5p, hsa-miR-145-5p,
hsa-miR-146a-5p, hsa-miR-146b-5p, hsa-miR-149-3p, hsa-miR-150-3p, hsa-miR-150-5p, hsa-miR-151a-5p, hsa-miR-155-3p, hsa-miR-155-5p, hsa-miR-15a-5p, hsa-miR-16-5p, hsa-miR-17-5p, hsa-miR-1827, hsa-miR-185-5p, hsa-miR-18a-5p, hsa-miR-1909-3p, hsa-miR-190a-3p, hsa-miR-1910-3p, hsa-miR-194-3p, hsa-miR-1972, hsa-miR-19a-3p, hsa-miR-19b-3p, hsa-miR-200a-3p, hsa-miR-203a-3p, hsa-miR-206, hsa-miR-20a-5p,
hsa-miR-2110, hsa-miR-214-3p, hsa-miR-214-5p, hsa-miR-221-3p, hsa-miR-222-3p, hsa-miR-223-3p, hsa-miR-223-5p, hsa-miR-23a-3p, hsa-miR-24-3p, hsa-miR-25-3p, hsa-miR-26a-1-3p, hsa-miR-26b-5p, hsa-miR-27a-3p, hsa-miR-27a-5p, hsa-miR-28-3p, hsa-miR-28-5p, hsa-miR-300, hsa-miR-3065-5p, hsa-miR-30a-5p, hsa-miR-30b-5p, hsa-miR-30c-5p, hsa-miR-30d-5p, hsa-miR-30e-5p, hsa-miR-31-5p, hsa-miR-3122,
hsa-miR-3127-3p, hsa-miR-3136-3p, hsa-miR-3148, hsa-miR-3150a-3p, hsa-miR-3165, hsa-miR-3175, hsa-miR-3194-3p, hsa-miR-324-5p, hsa-miR-328-3p, hsa-miR-330-3p, hsa-miR-335-3p, hsa-miR-335-5p, hsa-miR-34a-5p, hsa-miR-3529-3p, hsa-miR-3660, hsa-miR-3675-5p, hsa-miR-3688-3p, hsa-miR-3692-5p, hsa-miR-375-3p, hsa-miR-377-3p, hsa-miR-382-5p, hsa-miR-3913-5p, hsa-miR-3924, hsa-miR-3934-5p, hsa-miR-410-3p,
hsa-miR-4256, hsa-miR-4271, hsa-miR-4276, hsa-miR-4286, hsa-miR-4292, hsa-miR-4306, hsa-miR-4316, hsa-miR-4434, hsa-miR-4450, hsa-miR-4489, hsa-miR-450a-1-3p, hsa-miR-450b-3p, hsa-miR-4510, hsa-miR-4516, hsa-miR-4519, hsa-miR-4526, hsa-miR-4531, hsa-miR-454-3p, hsa-miR-454-5p, hsa-miR-4640-5p, hsa-miR-4644, hsa-miR-4650-5p, hsa-miR-4651, hsa-miR-4667-5p, hsa-miR-4682,
hsa-miR-4697-3p, hsa-miR-4700-5p, hsa-miR-4713-3p, hsa-miR-4717-5p, hsa-miR-4722-5p, hsa-miR-4725-3p, hsa-miR-4726-5p, hsa-miR-4728-5p, hsa-miR-4731-5p, hsa-miR-4736, hsa-miR-4762-3p, hsa-miR-4763-3p, hsa-miR-4772-5p, hsa-miR-4773, hsa-miR-4786-3p, hsa-miR-4795-5p, hsa-miR-485-5p, hsa-miR-491-5p, hsa-miR-495-5p, hsa-miR-5003-5p, hsa-miR-5008-5p, hsa-miR-5011-5p, hsa-miR-504-5p, hsa-miR-505-5p, hsa-miR-5089-5p,
hsa-miR-511-3p, hsa-miR-513b-3p, hsa-miR-518c-3p, hsa-miR-5193, hsa-miR-5196-3p, hsa-miR-5197-5p, hsa-miR-548e-5p, hsa-miR-5587-3p, hsa-miR-5589-5p, hsa-miR-5692b, hsa-miR-5692c, hsa-miR-5693, hsa-miR-5696, hsa-miR-5702, hsa-miR-5703, hsa-miR-579-3p, hsa-miR-582-3p, hsa-miR-589-3p, hsa-miR-605-5p, hsa-miR-6071, hsa-miR-608, hsa-miR-6085, hsa-miR-6089, hsa-miR-612, hsa-miR-6124,
hsa-miR-6127, hsa-miR-6129, hsa-miR-6130, hsa-miR-6133, hsa-miR-6165, hsa-miR-622, hsa-miR-637, hsa-miR-638, hsa-miR-6508-3p, hsa-miR-6511a-5p, hsa-miR-6513-5p, hsa-miR-660-3p, hsa-miR-663a, hsa-miR-664b-3p, hsa-miR-6719-3p, hsa-miR-6722-3p, hsa-miR-6728-3p, hsa-miR-6728-5p, hsa-miR-6730-3p, hsa-miR-6731-5p, hsa-miR-6749-3p, hsa-miR-6751-5p, hsa-miR-6752-5p, hsa-miR-6756-3p, hsa-miR-6756-5p,
hsa-miR-6760-5p, hsa-miR-6763-5p, hsa-miR-6766-5p, hsa-miR-6778-5p, hsa-miR-6780b-5p, hsa-miR-6785-5p, hsa-miR-6791-3p, hsa-miR-6791-5p, hsa-miR-6797-5p, hsa-miR-6798-5p, hsa-miR-6803-5p, hsa-miR-6809-5p, hsa-miR-6813-5p, hsa-miR-6825-5p, hsa-miR-6829-3p, hsa-miR-6830-3p, hsa-miR-6835-5p, hsa-miR-6842-5p, hsa-miR-6843-3p, hsa-miR-6848-3p, hsa-miR-6852-5p, hsa-miR-6857-5p, hsa-miR-6878-5p, hsa-miR-6880-5p, hsa-miR-6882-5p,
hsa-miR-6883-3p, hsa-miR-6883-5p, hsa-miR-6890-5p, hsa-miR-7-5p, hsa-miR-7109-3p, hsa-miR-7110-5p, hsa-miR-7150, hsa-miR-7153-5p, hsa-miR-7155-3p, hsa-miR-744-3p, hsa-miR-744-5p, hsa-miR-764, hsa-miR-769-3p, hsa-miR-7843-3p, hsa-miR-8071, hsa-miR-8085, hsa-miR-8089, hsa-miR-887-5p, hsa-miR-92a-1-5p, hsa-miR-92a-2-5p, hsa-miR-92a-3p, hsa-miR-93-3p, hsa-miR-937-5p, hsa-miR-939-5p, hsa-miR-942-3p
